Organism: Mus musculus
Source: RegNetwork

Targets (10):
- Top2a (topoisomerase (DNA) II alpha)
- Morf4l1 (mortality factor 4 like 1)
- Top1 (topoisomerase (DNA) I)
- Foxp3 (forkhead box P3)
- Cbx3 (chromobox 3)
- Chd4 (chromodomain helicase DNA binding protein 4)
- Arhgap22 (Rho GTPase activating protein 22)
- Trim28 (tripartite motif-containing 28)
- Mrgbp (MRG/MORF4L binding protein)
- Rhob (ras homolog family member B)

Regulator: Vezf1 (vascular endothelial zinc finger 1)
